Organism: Homo sapiens
Source: DGIdb

Targets (5):
- PDE3B (phosphodiesterase 3B): inhibitor; GuideToPharmacology
- PDE3A (phosphodiesterase 3A): inhibitor; GuideToPharmacology, TEND, TdgClinicalTrial
- PDE5A (phosphodiesterase 5A): inhibitor; GuideToPharmacology
- PDE4A (phosphodiesterase 4A): TEND, TdgClinicalTrial
- PDE2A (phosphodiesterase 2A): inhibitor; GuideToPharmacology

Compound: MILRINONE
